RFX2 (regulatory factor X2)
Homo sapiens, ChEA3, Enrichr query co-occurrence library

Content: the 300 genes that most often appear with the factor in gene lists submitted for enrichment analysis

Co-occurring genes (299):
EGR1 FOS LRIG1 BHLHE40 PXDN HOOK2 NCOA3 CELSR1 KLF4 DDR2 AURKB ATF3 AHNAK PTP4A3 DUSP12 FANCA DLEC1 ZFP36L1 JUNB SOCS3 HOOK1 HHAT TNS1 PRKCSH FOSL2
JUN FKBP5 PDPK1 THBS1 PLPPR3 DDIT4 NAV2 TINAGL1 DPYSL2 CDKN1A KLF2 TPPP3 MRTFA FOSB BCL6 CACNA1A TGFBR3 EGR2 ARID5B EMP1 CTDSP2 ABCA1 VIM NFIA ITM2C
NR4A1 SGK1 ZBTB16 ATP2B4 ANK1 MLF2 ETS1 GADD45B NR4A2 DNPEP RARA DUSP6 HECA TXNIP LTBP4 PGAP3 SMIM29 ZFP36 BTG2 ID1 BCL3 POLR1G ADM ZFHX3 TGIF1
GLI2 MYC SH3PXD2A EFNA2 NFIX CCN1 KLF5 TGFBI EPAS1 CD44 GSN RUNX1 RREB1 TRAF3 LGALS3 ITGA5 CHD6 KLF9 ADGRG1 CCN2 ETS2 UHRF1 NEDD4L NFATC1 MT2A
IRS2 MYBL2 CCND2 CXCR4 VSIG2 MELTF MTSS1 FGFR1 SMAD3 MGLL RGS2 FOXP1 SLC2A3 FN1 LMNA CHEK2 IGFBP3 VEGFA CD82 TNS3 FADS1 GLIS3 NFIB PKN1 CRIP2
HSPB1 SLC7A5 EGFR SULF2 PRNP MAFB MYOF LPAR1 EPHA2 MXD1 JAG1 AKAP12 MYO10 PFKFB3 NFIC FOXO3 GATD3 SORBS1 NDRG1 ZFP36L2 MEIS2 SERPINB8 UPP1 NTRK2 PLAGL1
CXCL10 AXL IFITM3 ACTN1 LONP1 ETV5 TAGLN2 CEBPB SORL1 E2F2 KLF6 MYLK NOTCH1 FOXO1 PLPP3 PLXND1 C1D TNFAIP3 IRF1 DPYSL3 GADD45A MKI67 CREB5 ADGRE5 FYN
CKB PLEC ZBTB20 CCND1 TSC22D3 PTGS2 PRDM16 ID4 MAFF PIGU TGFBR2 ID3 SERPINE1 NCOR2 IQGAP2 RALGDS SLC7A11 PRDM1 CD55 BACH2 COL5A1 NT5E COL1A1 EGR3 PPP1R15A
LOXL2 PALLD MEIS1 CEBPD JARID2 STOM ALPL KDM6B VCAN RFX3 FOSL1 GDF15 IGFBP5 NPPC SDC4 TEAD1 NTN1 ANXA1 ICAM1 ANGPTL4 PDLIM1 SERPINE2 NIBAN1 CLU PMEPA1
NAV1 RIN2 NEDD9 MICAL2 PCDHB16 TIMP3 ITGB4 RARG MGST1 PHLDA1 SPHK1 ENC1 CYP1B1 BAIAP2 BCAT1 SLC1A3 CADM1 GAS7 PGF IER3 PTGS1 DPP4 CD9 PDLIM7 FLNB
HSPG2 SOX6 TPM1 SOCS2 FBLN1 NR3C1 TGFB2 CAMK1D KCNMA1 TCF7L2 DST RXRA LAPTM5 ANXA2 HIVEP2 GRB10 NID1 TIMP2 MECOM PFKP AMPD3 LAMC1 EZR ACTA2 EPHX1
BMAL1 HMOX1 GLI3 TENT5C CXXC1 SLC6A6 COL4A2 ABLIM1 SEMA4B SLC2A1 SMOX SOX9 PIK3R1 NFKBIZ C3 SFRP1 GLUL FZD9 TCF7L1 ITPR1 NAPSA SLC16A3 TUBB6 NFATC2
